# L-leucine:2-oxoglutarate transaminase activity

Organism: Drosophila melanogaster
Source: Gene Ontology annotations
Aspect: molecular function
Evidence codes: IBA biological aspect of ancestor; IMP mutant phenotype

Catalysis of the reaction:L-leucine + 2-oxoglutarate = 4-methyl-2-oxopentanoate + L-glutamate.

Genes annotated directly (1):
- Bcat (Branched chain amino acid transaminase): enables, IMP PMID:33889813; IBA

Identifier: GO:0052654
Synonyms: L-leucine aminotransferase activity; L-leucine-2-oxoglutarate transaminase activity
Parent terms: is a branched-chain-amino-acid:2-oxoglutarate transaminase activity
